Transcription factor: TLX3 (T cell leukemia homeobox 3)
Species: Homo sapiens
Database: ChEA3 tissue library, liver
Content: genes co-expressed with the factor in samples of this tissue

Co-expressed genes (300):
KRT81, RP11-546B8.6, DMRTA2, RP11-428O23.1, LHX5, GRIN2D, AE000658.25, CDK5R2, CDKN2A, MYPN, L1CAM, CRYBA2, RIMS4, TCOF1, GBX2, AVPR2, NMNAT2, HOXC5, SF3A1, TMEM250, GPR156, RAD51L3-RFFL, RP11-350O14.18, RP11-666O2.4, DPY19L2P5,
RRP1B, KMT5AP1, NCOR2, SHISAL1, SPINK6, FOXM1, CYCSP6, CBX2, CHRNA9, PRPF8, SIX2, SEC16A, MGAT5B, CITED1, LMO1, KCNJ12, FOXL2, RABL6, RP11-31H15.2, GABRQ, HCN2, NPY4R2, LAS1L, YBX1, HNRNPAB,
BASP1, KIAA0319, DDX23, PAX4, NUP188, HOXC13, GCN1, JPH3, NSUN2, PWP2, NPY4R, BRPF1, NONO, LARP1, SLC7A5, MNX1, USP5, AC024162.2, ARHGAP39, ZMYND19, NEUROG2, CDC25B, RSPH4A, HOXC9, PGAM5,
HR, TSSK5P, KRT9, NDOR1, STXBP1, CAD, POLR2A, TKT, NELFB, PDGFRB, AP000705.6, LY6K, WBP11, ANKRD63, KLHDC7B, GPRIN1, CDC6, RPL8, DLX3, FIBCD1, HOXC6, EIF5A, HCFC1, LRFN4, CIZ1,
GNG13, PLCD3, ADCY3, TWNK, FNDC10, ENTR1, NOP2, NACC1, PRRC2B, STIP1, CTD-2161E19.1, IRAK1, PSMC3IP, GATA2, BCAR3, SNAPC4, AKR1B1, PFAS, SMIM45, ANKRD13B, BARHL1, CHAF1A, PDXK, DHX37, AMTN,
IGFL1P1, ADRM1, DCAF13P2, PRSS21, RP11-241M13.2, CTD-2571E19.3, TLE2, QSOX2, SNRPCP1, CHRM4, MYO10, NUP210, RP11-718M20.5, LDHB, RHOV, RAD21, HPCAL1, SENP3, UGT1A7, GNAI2P2, PSMD3, RRP1, AC073415.2, FOXE1, RP1-85D24.1,
PTBP1, MYBBP1A, CDR2L, ULK1, PSAP, KRT7, PITX1, DPYSL5, FLNA, CHERP, TRAF2, GDF1, MAML1, DHX30, NKAIN1P1, LONP1, MPP2, CCDC77, CH507-42P11.8, NLGN3, RP11-554D14.4, TRIM16L, FBXL16, PPP1R26, ELF4,
C8orf33, PFN1, LRRC26, U2AF1, OXCT1, RP11-849F2.7, PRRC2A, GSG1L2, HOXC10, SLC12A3, DDX39BP2, CCT5, PTPRU, RP11-752G15.4, DDX49, CALHM3, FAM86LP, CTD-2135J3.4, PHF19, ATP13A1, NEURL1, FOXO6, PRKX, CH17-8C20.4, TOR4A,
GFY, RCC2, SH3GL2, FOXL2NB, EXOSC2, LLNLR-271C9.1, SNRNP200, ANAPC2, PRDM12, TM4SF19, RP11-434D2.9, ATP1A3, SLC6A7, WDR4, GEMIN4, AMZ1, NOTCH1, SETD1B, MCCD1P2, PKN3, FAAHP1, KIAA1549, AC090094.1, DRC11L, DLX1,
GALR2, FXR2, CLSPN, NT5C1A, HASPIN, PODXL2, RP11-66N11.6, TULP3, UHRF1, AVPI1, IL20RB, ASPNAT, HMGXB3, MYBL2, ECEL1P3, KIF7, MICALL1, PXN, PKM, CTBP2P1, SULT4A1, ADGRL1, BSG, TRABD2A, HOXC11,
TPI1P1, TEAD4, RP11-730B22.1, PRPF19, DLX4, RP11-810P12.1, UPF1, LRP8, DDX54, EFTUD2, EIF4G1, DPPA2, HNRNPM, CDK16, RP11-989E6.11, MIEF1, AK2, INCENP, HAPLN2, KHSRP, WNT6, CDKN2B, EIF3B, TRIM28, RP11-12A20.4,
TEX36, SEC13P1, EIF4HP1, RPS23P10, PLEC, FARSA, RP11-34H11.3, TSR1, KIF18B, BAG1, PITPNM1, GSC2, RP11-385D13.1, EHMT1, FOXK1, NUP214, PELP1, TM4SF19-DYNLT2B, ALPG, NME2, VARS1, HUWE1, RP11-573D15.1, ASTN1, ABL1
